# abnormal pharyngeal muscle morphology

Organism: Mus musculus
Source: Mouse Genome Informatics, Mammalian Phenotype annotations of single-gene genotypes

any structural anomaly of any of the muscles of the pharynx, the inferior, middle and superior constrictors, salpingopharyngeus, and stylopharyngeus

Genes whose perturbation gives this phenotype (1):
- Tbx1 (T-box 1): Tbx1<tm1Pa>/Tbx1<tm1Pa> PMID:19531352

Further genes annotated to more specific terms (21):
Trappc9 B9d2 Zmynd11 H13 Ssr2 Psph Nsun2 Hoxb1 Ltap1 Sh3pxd2a Tulp4 Syt1 Morc2a Cbx6 Actn4 Pdzk1 Dlx5 Mybphl Xpnpep1 Hoxa2 Npat

Identifier: MP:0002253
Parent terms: is a abnormal skeletal muscle morphology; is a abnormal pharynx morphology
Child terms with annotated genes: abnormal infrahyoid muscle morphology (18); abnormal suprahyoid muscle morphology (7)
